Organism: Homo sapiens
Source: DisGeNET, all sources
Class: Disease or Syndrome

Score 0.3 or more (14):
NOS2, GSTT1, SERPINA1, ARG1, DDIT3, CFD, HSPA5, PRDX1, SPP1, PRDX2, TNF, TPM4, ATF6, NLRP3

Score below 0.1, mostly text-mined (33):
- GSTM1 (glutathione S-transferase mu 1)
- SOD2 (superoxide dismutase 2)
- LYPD4 (LY6/PLAUR domain containing 4)
- CAT (catalase)
- CHI3L1 (chitinase 3 like 1)
- CRK (CRK proto-oncogene, adaptor protein)
- MAPK14 (mitogen-activated protein kinase 14)
- CYP2E1 (cytochrome P450 family 2 subfamily E member 1)
- EFEMP1 (EGF-like fibulin extracellular matrix protein 1)
- GSTP1 (glutathione S-transferase pi 1)
- HMGB1 (high mobility group box 1)
- IGF1R (insulin like growth factor 1 receptor)
- IL1B (interleukin 1 beta)
- IL10 (interleukin 10)
- MMP2 (matrix metallopeptidase 2)
- MMP7 (matrix metallopeptidase 7)
- MMP9 (matrix metallopeptidase 9)
- MPO (myeloperoxidase)
- SLC11A2 (solute carrier family 11 member 2)
- MAPK1 (mitogen-activated protein kinase 1)
- RAC1 (Rac family small GTPase 1)
- SFTPD (surfactant protein D)
- XRCC1 (X-ray repair cross complementing 1)
- AIMP2 (aminoacyl tRNA synthetase complex interacting multifunctional protein 2)
- GRAP2 (GRB2 related adaptor protein 2)
- MSLN (mesothelin)
- AHSA1 (activator of HSP90 ATPase activity 1)
- RNF19A (ring finger protein 19A, RBR E3 ubiquitin protein ligase)
- POLDIP2 (DNA polymerase delta interacting protein 2)
- HPGDS (hematopoietic prostaglandin D synthase)
- SLC40A1 (solute carrier family 40 member 1)
- NOX4 (NADPH oxidase 4)
- COPD (Pulmonary disease, chronic obstructive, severe early-onset)

Disease: Asbestosis
UMLS: C0003949
